PRDM5 (PR/SET domain 5)
Homo sapiens, ChEA3 tissue library, brain

Content: genes co-expressed with the factor in samples of this tissue

Co-expressed genes (300):
CFAP69, HTN1, TRAPPC3L, GADL1, TIGD1, NXNL2, TPH2, TMEM212, HTN3, ZC3H11D, KLRD1, ARID2, RP11-749H20.3, CYSLTR1, SPATA6L, REXO1L1P, KYNU, AKR1B15, XAF1, POTEC, DELEC1, ADAM32, AP002962.1, ASTN2, KCNE4,
ZNF471, RP11-536C10.3, FRK, TECRL, MYLK3, RPAP2, ARHGAP15, MIPOL1, PARP15, C4BPB, CEP95, RP11-124L9.2, FAM241A, CCDC169, AL023806.1, ACOT11, FCRL5, GALR1, WDPCP, SFT2D2, LCLAT1, HTRA4, INTU, SLFN12L, FSIP2,
TMEM182, MORC4, SHISA9, ATP10B, MAB21L3, ERVW-1, PUS7L, FBXO15, ABO, ANKRD36, ANKRD36BP2, PDE6A, NOPCHAP1, MRPL42, CLN5, SULT1B1, EPPIN, TEX35, CCDC122, SPTLC3, ASB3, CTCFL, RDH16, RP11-153M7.3, ZSCAN30,
CCDC125, DYNAP, EFCAB3, TCAF2, FAM228B, TPTEP1, LINC02898, ZNF37BP, ABCC9, ODF2L, UGGT2, ACSM2A, ALPK1, AC008072.1, ATP9B, ANKRD36C, LDHAL6CP, RP11-455G16.1, REL, CTD-2554C21.2, ABCA9, TOGARAM2, SLC22A25, RP11-484L7.2, HSD17B2,
RP11-646I6.3, ZNF670-ZNF695, ORC4, RP11-307A17.2, ACSM2B, NIBAN3, TLK1, CCDC30, SZT2, FBXW12, SCART1, ANKRD20A19P, POU2AF1, MPV17L, ADH4, PATE4, HELB, HACE1, KCNK6, SRSF6, EYS, TMEM45A, CSPG4P12, IYD, SLC14A2,
ETNK1, WTIP, STK3, ADAMTSL3, MMS22L, BAZ2B, PPIP5K2, OPRM1, PKD1L2, OPHN1, IGFL4, BLOC1S6, ABCA6, APOL4, ADGRF1, CFAP54, KIR3DX1, TBC1D8B, RP1-76C18.1, DNAJC10, RASEF, PCDHA4, CHD9, MCTP2, RP11-568K15.1,
SHPRH, AC008565.1, MBD5, SREK1, B4GALNT2, CYB5R5, EFHC1, SKINT1L, CSNK1A1, ZNF519, UGT1A1, TNFRSF9, KANSL1L, OLA1P3, PTBP2, NEDD4, CRACR2A, POU5F2, ZNF37A, THUMPD1, CFLAR, AMD1P4, AGO3, UGT2A1, SOD2,
ZNF638, TFPI, TNRC6B, CTC-359D24.3, NHSL1, OR4A14P, RP11-453N18.1, IGDCC4, CYP3A5, SERPINA10, CYSLTR2, CA5B, KIAA1328, RP11-169L17.3, TRA2A, CEP57L1, EFCAB6, N4BP2L2, SPN, ZNF292, CCDC14, CCDC90B, OCLN, ANKLE1, GBP4,
ZNF702P, RP11-275A14.1, CCDC144A, TMC2, ZNF891, ANKRD10, KIAA2012, VNN3P, CNTNAP3B, PLEKHA5, CCDC66, BCLAF3, ASB4, RANBP17, PLA2G7, FMO5, TBC1D32, OR7D2, CENPC, THOC2, CLEC4E, MDM4, RGPD5, FER1L5, REV3L,
PGBD2, TAC4, TRIP11, PHIP, ZNF562, RP11-526A4.1, RO60, TCF23, EIF4E, C8orf34, GSG1, TRPM7, HCAR1, TTC34, SLF1, KCNA7, RAD52, BMS1P1, MCOLN3, SIGLEC10, KPNA5, IKZF3, ARX, SFXN2, DCLRE1C,
NOX5, AL365202.1, C4orf36, HLA-DQA1, CRLF3, RP11-386I23.1, CASP2, ANKRD26, OR7C2, PLIN5, TOR1AIP2, STRN3, EVI5, CHD1, LRRC74B, SENP5, RP5-1000K24.2, NPAP1, MARCKS, ANKRD36B, SLC5A1, ZNF286A, GLB1L3, CYB5R4, POU2F3,
CAPZA2, CPN2, ARID4A, F2RL3, PPP2R5C, PDS5B, PNISR, CAPS2, SLC30A7, RP11-572P18.1, CPLANE1, GSTO2, UBA6, KLF8, ZDHHC15, GCSAML, ALG11, SRSF3, ACSF3, PPP1R12A, ZNF969P, IQCF3, CNOT9, LHFPL5, FABP2
